Organism: Homo sapiens
Source: Gene Ontology annotations
Aspect: molecular function
Further genes annotated only to more specific terms: 1201
Evidence codes: IEA electronic annotation

Genes annotated directly (1):
- ATP5F1A (ATP synthase F1 subunit alpha): enables, IEA

GO term: adenyl ribonucleotide binding
Binding to an adenyl ribonucleotide, any compound consisting of adenosine esterified with (ortho)phosphate or an oligophosphate at any hydroxyl group on the ribose moiety.
Identifier: GO:0032559
Parent terms: is a adenyl nucleotide binding; is a purine ribonucleotide binding
Child terms with annotated genes: ATP binding (1155); AMP binding (11); cAMP binding (20); ADP binding (38); 3'-phosphoadenosine 5'-phosphosulfate binding (10); 2',3'-cyclic GMP-AMP binding (2)
